# cerebrospinal

Organism: Homo sapiens
Source: Harmonizome dataset GeneRIF Biological Term Annotations
Set type: biological term
Association: gene-biological term associations from literature-supported statements describing functions of genes
Measurement: association by literature curation

Genes (172):
IL21, TKT, AFM, NEFL, PDIA3, AQP4, APOE, CXCL8, GRN, CXCL10, ACE, SNCA, GFAP, GSTP1, MIF, SPP1, IL23A, KLRB1, APLP1, CD27, CARTPT, PMCH, SPTAN1, GRM1, KLK7,
CRH, HCRT, PRTN3, PLAUR, KLK10, ENO2, FASLG, YWHAQ, SLC12A5, CLU, PLAU, SOAT1, EGFR, LEP, RB1, MAPK1, ABCG2, MBP, GH1, FABP3, ALDH7A1, TNFSF13B, CNP, GLUL, PLA2G10,
NEFH, CD40LG, COCH, CCR5, MMP9, TXN, TF, BCL2, CTSD, PSEN1, IFNA1, HMGB1, CXCL11, HSPA4, HLA-DRB1, EIF2AK2, ITM2B, LRG1, PARK7, MME, PTGS2, MMP2, IL12B, APP, AVP,
CFH, ELAVL4, CXCL12, SORL1, CST3, ADIPOQ, FN1, NEWENTRY, SERPINA3, ABCB1, SERPINC1, GRM2, VSNL1, HLA-E, PLAT, TNFSF13, TGFB1, APOA1, FGB, SELL, CYCS, UCHL1, IL6, IL10, EDN1,
RELN, CXCL5, BCHE, FTL, TARDBP, TTR, AFP, APCS, MAPT, IL1RN, ICAM1, PTGDS, GDF15, IL37, NAMPT, NCAM1, LGALS3, SOD1, HSPB1, FAS, CNTF, SERPINE1, GAL, KLK6, TIMP1,
IL18, P2RX7, GC, HLA-G, A2M, STIP1, GLRX, IL17A, HP, C3, LCN2, OXT, NRGN, CGB3, IGF1, AMBP, TNC, CERS6, SLC15A2, BDNF, KCNJ10, CXCL13, IL6ST, MIR27A, POMC,
CP, SNAP25, MS4A4A, TPP1, INS, SLC12A2, CCL2, VEGFA, PRNP, S100B, PRCP, PROM1, CASP3, MCAM, SAA1, IL1B, TERT, TNF, CHI3L1, ACHE, CXCR3, NPY
